microRNA: cfa-miR-218
Species: Canis lupus familiaris
Database: miRDB v6.0
Method: targets predicted by MirTarget, scored from 50 to 100; a score above 80 is most likely real

Predicted targets, score 80 to 90 (88):
- ABRAXAS2 (abraxas 2, BRISC complex subunit)
- ACSL1 (acyl-CoA synthetase long chain family member 1)
- ADGRB3 (adhesion G protein-coupled receptor B3)
- APELA (apelin receptor early endogenous ligand)
- BCAT1 (branched chain amino acid transaminase 1)
- BCL9 (BCL9 transcription coactivator)
- BLTP3B (bridge-like lipid transfer protein family member 3B)
- BPNT2 (3'(2'), 5'-bisphosphate nucleotidase 2)
- BRINP3 (BMP/retinoic acid inducible neural specific 3)
- C35H6orf62 (chromosome 35 C6orf62 homolog)
- CA2 (carbonic anhydrase 2)
- CCDC6 (coiled-coil domain containing 6)
- CCER2 (coiled-coil glutamate rich protein 2)
- CDC42SE2 (CDC42 small effector 2)
- CFAP68 (cilia and flagella associated protein 68)
- CHM (CHM Rab escort protein)
- CHMP4C (charged multivesicular body protein 4C)
- CILK1 (ciliogenesis associated kinase 1)
- CILP (cartilage intermediate layer protein)
- COL1A1 (collagen type I alpha 1 chain)
- CPNE8 (copine 8)
- CPS1 (carbamoyl-phosphate synthase 1)
- CYP7A1 (cytochrome P450 family 7 subfamily A member 1)
- DCBLD2 (discoidin, CUB and LCCL domain containing 2)
- DCUN1D1 (defective in cullin neddylation 1 domain containing 1)
- DNAL1 (dynein axonemal light chain 1)
- EME1 (essential meiotic structure-specific endonuclease 1)
- ERRFI1 (ERBB receptor feedback inhibitor 1)
- FAM241B (family with sequence similarity 241 member B)
- FBXO40 (F-box protein 40)
- FGF12 (fibroblast growth factor 12)
- GNAS (GNAS complex locus)
- GOLGA7 (golgin A7)
- GPR153 (G protein-coupled receptor 153)
- HAPLN1 (hyaluronan and proteoglycan link protein 1)
- HIVEP1 (HIVEP zinc finger 1)
- KALRN (kalirin RhoGEF kinase)
- KCNJ6 (potassium inwardly rectifying channel subfamily J member 6)
- KCNQ3 (potassium voltage-gated channel subfamily Q member 3)
- KIF21B (kinesin family member 21B)
- KIRREL3 (kirre like nephrin family adhesion molecule 3)
- KLHL11 (kelch like family member 11)
- KLHL23 (kelch like family member 23)
- LMO3 (LIM domain only 3)
- LOC100684878 (zinc finger protein 426)
- LOC479185 (zinc finger protein 25)
- LPP (LIM domain containing preferred translocation partner in lipoma)
- MFHAS1 (multifunctional ROCO family signaling regulator 1)
- MIER3 (MIER family member 3)
- MRM2 (mitochondrial rRNA methyltransferase 2)
- NCAN (neurocan)
- NCOA4 (nuclear receptor coactivator 4)
- NR1D2 (nuclear receptor subfamily 1 group D member 2)
- PANX1 (pannexin 1)
- PCDH8 (protocadherin 8)
- PCNP (PEST proteolytic signal containing nuclear protein)
- PDE7A (phosphodiesterase 7A)
- PIK3R1 (phosphoinositide-3-kinase regulatory subunit 1)
- PLCL2 (phospholipase C like 2)
- PPP2R2C (protein phosphatase 2 regulatory subunit Bgamma)
- PPP2R5A (protein phosphatase 2 regulatory subunit B'alpha)
- PTPRA (protein tyrosine phosphatase receptor type A)
- PXK (PX domain containing serine/threonine kinase like)
- RABGAP1L (RAB GTPase activating protein 1 like)
- RCC1 (regulator of chromosome condensation 1)
- RELN (reelin)
- RET (ret proto-oncogene)
- RGS20 (regulator of G protein signaling 20)
- RIPOR2 (RHO family interacting cell polarization regulator 2)
- RNF38 (ring finger protein 38)
- ROBO4 (roundabout guidance receptor 4)
- SCAI (suppressor of cancer cell invasion)
- SERINC5 (serine incorporator 5)
- SH3RF1 (SH3 domain containing ring finger 1)
- SHOC2 (SHOC2 leucine rich repeat scaffold protein)
- SLC22A3 (solute carrier family 22 member 3)
- SLCO5A1 (solute carrier organic anion transporter family member 5A1)
- SNX18 (sorting nexin 18)
- SUMF2 (sulfatase modifying factor 2)
- THAP1 (THAP domain containing 1)
- TMEM151A (transmembrane protein 151A)
- TMX1 (thioredoxin related transmembrane protein 1)
- TUB (TUB bipartite transcription factor)
- UBE2H (ubiquitin conjugating enzyme E2 H)
- USP32 (ubiquitin specific peptidase 32)
- VAT1 (vesicle amine transport 1)
- YEATS4 (YEATS domain containing 4)
- ZNF831 (zinc finger protein 831)

Predicted targets, score 90 to 100 (42):
- HECTD2 (HECT domain E3 ubiquitin protein ligase 2)
- KCNIP3 (potassium voltage-gated channel interacting protein 3)
- SHC4 (SHC adaptor protein 4)
- TNC (tenascin C)
- MYORG (myogenesis regulating glycosidase)
- POLD3 (DNA polymerase delta 3, accessory subunit)
- RNF103 (ring finger protein 103)
- MYCT1 (MYC target 1)
- EXD2 (exonuclease 3'-5' domain containing 2)
- PRKG1 (protein kinase cGMP-dependent 1)
- STAM2 (signal transducing adaptor molecule 2)
- SFMBT1 (Scm like with four mbt domains 1)
- MED17 (mediator complex subunit 17)
- SNTB2 (syntrophin beta 2)
- TMEM150C (transmembrane protein 150C)
- CTTNBP2NL (CTTNBP2 N-terminal like)
- WNT2B (Wnt family member 2B)
- PNPLA8 (patatin like phospholipase domain containing 8)
- TRIM9 (tripartite motif containing 9)
- TMEM25 (transmembrane protein 25)
- LOC102152723 (vegetative cell wall protein gp1-like)
- SLC6A1 (solute carrier family 6 member 1)
- MLLT3 (MLLT3 super elongation complex subunit)
- C34H3orf70 (chromosome 34 C3orf70 homolog)
- IGSF11 (immunoglobulin superfamily member 11)
- KCNQ5 (potassium voltage-gated channel subfamily Q member 5)
- HERPUD2 (HERPUD family member 2)
- BMI1 (BMI1 proto-oncogene, polycomb ring finger)
- KLHL29 (kelch like family member 29)
- MOSPD1 (motile sperm domain containing 1)
- SEC61A1 (SEC61 translocon subunit alpha 1)
- DDX41 (DEAD-box helicase 41)
- RASSF2 (Ras association domain family member 2)
- PKP4 (plakophilin 4)
- ZBTB11 (zinc finger and BTB domain containing 11)
- GLCE (glucuronic acid epimerase)
- RIMBP2 (RIMS binding protein 2)
- PPP2R3C (protein phosphatase 2 regulatory subunit B''gamma)
- TMA16 (translation machinery associated 16 homolog)
- ROBO1 (roundabout guidance receptor 1)
- COL19A1 (collagen type XIX alpha 1 chain)
- RARA (retinoic acid receptor alpha)

Transcript models since retired from RefSeq, score 80 or more (241):
XM_014120578, XM_014106659, XM_014106671, XM_005626812, XM_005632918, XM_014107860, XM_014112237, XM_005628817, XM_005632429, XM_014115507, XM_005632917, XM_005628815, XM_542558, XM_014110400, XM_005630865, XM_003434130, XM_005640199, XM_014110369, XM_005622091, XM_005641204, XM_005625491, XM_014120730, XM_003638770, XM_005618773, XM_014109756,
XM_005624336, XM_545071, XM_005639820, XM_005617244, XM_003639986, XM_014121911, XM_005628814, XM_005628820, XM_014118102, XM_014122291, XM_852283, XM_005639913, XM_005626425, XM_014110401, XM_005638752, XM_005639818, XM_005632813, XM_005624639, XM_005628806, XM_005631742, XM_014115882, XM_005629988, XM_536035, XM_014107479, XM_014122704,
XM_014110770, XM_014112783, XM_014110398, XM_014109794, XM_014117121, XM_005626426, XM_014109753, XM_005637979, XM_005626816, XM_005617404, XM_005624339, XM_005617199, XM_005639740, XM_014111639, XM_014112235, XM_005618147, XM_843708, XM_005638955, XM_005637978, XM_005640037, XM_014113758, XM_014122023, XM_005641206, XM_005626424, XM_005618146,
XM_005637103, XM_851860, XM_014120156, XM_014121935, XM_014117861, XM_014106655, XM_014114144, XM_014119579, XM_005626815, XM_014122705, XM_014121905, XM_847417, XM_005640040, XM_005640258, XM_014110766, XM_005630178, XM_014117405, XM_014110399, XM_014117816, XM_014118109, XM_005618655, XM_845248, XM_005630916, XM_014117455, XM_014106665,
XM_537432, XM_014110270, XM_005638737, XM_014118897, XM_005632019, XM_005632426, XM_014110768, XM_005639739, XM_014115900, XM_005627658, XM_005617243, XM_014117665, XM_005626422, XM_005632018, XM_014107279, XM_843629, XM_005639580, XM_005639577, XM_005624337, XM_005639579, XM_005638751, XM_014109779, XM_014112248, XM_005639576, XM_005630707,
XM_003640247, XM_005639741, XM_014109750, XM_014121917, XM_014106395, XM_005637981, XM_005627478, XM_014122022, XM_014109751, XM_014110038, XM_014118614, XM_014111638, XM_014107280, XM_014112716, XM_005627909, XM_005637985, XM_535771, XM_014113334, XM_005636535, XM_014110269, XM_005636534, XM_014120088, XM_014107281, XM_005632428, XM_014110615,
XM_537975, XM_014122112, XM_005637097, XM_014109752, XM_005633626, XM_014118104, XM_005637983, XM_005640038, XM_005637984, XM_005639516, XM_005633357, XM_014106664, XM_014109500, XM_005639743, XM_005639819, XM_005632425, XM_014110767, XM_535940, XM_014115176, XM_005638953, XM_005626811, XM_014121937, XM_014108110, XM_014109236, XM_544702,
XM_005619841, XM_005633627, XM_014110429, XM_005638541, XM_014106358, XM_014108836, XM_005626420, XM_005619780, XM_014122096, XM_005633255, XM_014106658, XM_005617242, XM_536590, XM_014109580, XM_005617015, XM_014117068, XM_005626423, XM_003431985, XM_014110769, XM_005617014, XM_005628813, XM_005639519, XM_014109501, XM_005639821, XM_005626810,
XM_005627476, XM_005632017, XM_547295, XM_850072, XM_545282, XM_005639745, XM_005632016, XM_014109237, XM_014122706, XM_005633257, XM_005624338, XM_014110864, XM_014107282, XM_005631964, XM_003639620, XM_532128, XM_005626419, XM_531700, XM_544814, XM_545212, XM_014115505, XM_539157, XM_014118103, XM_014120000, XM_014117664,
XM_005621491, XM_005641207, XM_014109380, XM_005629989, XM_861457, XM_005639578, XM_005618657, XM_014108832, XM_539070, XM_014109754, XM_014106670, XM_547396, XM_005625490, XM_005636537, XM_014111637, XM_005641543
